Organism: Homo sapiens
Source: Rat Genome Database disease ontology annotations
Evidence codes: IAGP association of genotype and phenotype

Genes annotated directly (3):
- MT-ND5 (mitochondrially encoded NADH dehydrogenase 5): IAGP from ClinVar PMID:20018511
- MT-TE (mitochondrially encoded tRNA glutamic acid): IAGP from ClinVar; IAGP from ClinVar PMID:25741868
- MT-CYB (mitochondrially encoded cytochrome b): IAGP from ClinVar PMID:10502593

Disease: Mitochondrial Myopathy, Infantile, Transient
Infantile mitochondrial myopathy due to reversible COX deficiency is a rare mitochondrial disorder characterized by onset in infancy of severe hypotonia and generalized muscle weakness associated with lactic acidosis.
Identifier: DOID:9007527
Synonyms: COX DEFICIENCY MYOPATHY, INFANTILE, TRANSIENT; Mitochondrial myopathy, infantile, due to reversible cytochrome c oxidase deficiency; MITOCHONDRIAL MYOPATHY, INFANTILE, TRANSIENT, DUE TO RESPIRATORY CHAIN DEFICIENCY; MITOCHONDRIAL MYOPATHY WITH REVERSIBLE CYTOCHROME C OXIDASE DEFICIENCY; MMIT; RESPIRATORY CHAIN DEFICIENCY, INFANTILE, TRANSIENT
Parent terms: is a mitochondrial myopathy
